GO term: galactose transmembrane transporter activity
Species: Macaca mulatta
Database: Gene Ontology annotations
Description: Enables the transfer of galactose from one side of a membrane to the other. D-galactose is widely distributed in combined form in plants, animals and microorganisms as a constituent of oligo- and polysaccharides; it also occurs in galactolipids and as its glucoside in lactose and melibiose.
Identifier: GO:0005354
Parent terms: is a hexose transmembrane transporter activity
Child terms with annotated genes: galactose:sodium symporter activity (1)
Aspect: molecular function
Evidence codes: IEA electronic annotation

Genes annotated directly (2):
- SLC2A2 (solute carrier family 2 member 2): enables, IEA
- SLC2A3 (solute carrier family 2 (facilitated glucose transporter), member 3): enables, IEA

Further genes annotated to more specific terms (1):
- SLC5A1 (solute carrier family 5 member 1)
